microRNA set: negative regulation of protein homodimerization activity (GO:0090074)
Species: Homo sapiens
Database: miEAA, GO Annotations indirect mature

microRNAs (1):
hsa-miR-30c-5p
